Organism: Homo sapiens
Source: Harmonizome dataset CTD Gene-Chemical Interactions
Set type: chemical
Association: gene-chemical associations by manual literature curation
Measurement: association by literature curation

Genes (15):
CCND1, CLU, CRP, ESR2, FSHB, GH1, GSTP1, IGF1, IGFALS, IGFBP3, INHA, LHB, MAPK1, PGR, PRL

Set: estradiol valerate
A steroid ester that has formula C23H32O3. (Chemical Entities of Biological Interest Ontology, CHEBI_31561)
Link: http://ctdbase.org/detail.go?type=chem&acc=C015854
